microRNA set: GO0016881 acid amino acid ligase activity
Species: Rattus norvegicus
Database: miEAA, miRWalk GO mature

microRNAs (1):
rno-miR-199a-5p
